Organism: Homo sapiens
Source: Harmonizome dataset DepMap CRISPR Gene Dependency
Set type: cell line
Association: gene-cell line associations by sensitivity of cell line to gene knockdown
Measurement: relative cell proliferation

Genes (1036):
GPC5 NALF1 GNAZ RSPH14 F11 SLC36A3 IER5 CSPG5 SLC22A4 BCR RHOBTB1 IGLL5 FAM78A MDGA1 ACSF3 ADAMTS14 SPMIP9 ABCD4 DCAF12 QRFP CD320 FUZ DRAXIN TMEM26 SNX13
KLC1 DDHD1 RTN4R PEPD CCDC116 MTHFD2 FHL3 SYTL5 SPN ACSBG2 RD3 PTPN13 ZNF280B ARC LIMD1 GUCA1B ITPR1 SEPTIN5 PCDHGB4 PPP5C CYP4V2 AIFM3 ZNF621 PLAU SLCO1C1
SPATA2L EIF2AK3 CXCL16 DGCR2 HPS3 CEL TMEM253 TIAM2 SLC30A4 SLC14A1 ASXL1 PPM1F DISC1 AWAT1 CCL11 CALHM4 NPR3 NODAL RTL10 INPPL1 PRAM1 ZNF280A TMEM181 RNF152 ZNF133
PLEKHG1 MZB1 RET GABRG1 KANK2 DACT3 SLC27A6 NRL LZTR1 ZBTB5 ATP2C2 OGFOD3 MYOZ1 FIBCD1 LIX1 SLC2A9 CATSPERG VSIG1 TOP3B SLC4A11 KRTAP13-2 LGI3 ACTN2 KIAA0319L ABL1
SDR42E1 ARHGAP12 TMEM217 SLC26A9 CCDC74A BLVRA PCDH18 ZRANB3 CHIA IL38 STAT5B IL17B GFRA2 TXNRD2 CPLX2 DGCR6L SSX7 RCAN1 CHST3 SYNGR4 TRMT2A ANXA7 CLSTN1 TBXAS1 PNMA3
SEC14L4 RNF157 AVPR1B FZD10 DRD5 SLC25A24 OBSCN APMAP ZNF469 SWT1 OGDHL ADORA1 HSD17B14 KDM5B EGR1 PLA2G12B MTR LAMC3 EREG NARF CEP170 CCT8L2 MYBPC2 PCDHGA9 OR6K3
AMMECR1 COBL FRS3 FSCB SNTB2 PIEZO1 ATP1A3 SAGE1 MMP24 CBLIF TRPC5 MPPE1 DKK2 CYP4B1 HARBI1 CDS1 NINL DUSP13B STK39 SHD POLM GRIN2D ZSCAN29 JAML SLC6A20
NNT PPP1R17 FCAMR CLN3 SLIT3 FKTN NPFFR1 TACR2 TMEM254 CDPF1 PREPL SLC12A3 VSIG10 TNNI2 RARRES2 INKA2 NIPSNAP3A C6orf132 METAP1D C22orf39 DRC4 PNRC2 GAB2 ANK3 CARNS1
CPA1 TNFRSF13C SC5D THBS2 DAAM2 BTBD18 FAM209B QSOX1 INTU WFIKKN2 NF1 RHO ANO8 ZNF425 ZNF318 KCNK1 GYS2 MTHFD1L BMP15 ANKRD66 CPA3 SMO DHX58 IDH3B KRTAP27-1
CUL9 FLVCR2 IFNL2 SDF2L1 RGS18 CD84 ENTPD6 PARP4 NCR2 PHGDH PCDHGA5 LUZP1 EBP RFX2 TPM2 LAIR2 SH3RF2 ATP8B3 CHRNA4 IL4I1 TAGLN GPR4 LEPROTL1 RCVRN SFXN3
UNC13B CEP57 EPHA1 HOXB3 PSAP MACIR CBFA2T3 RAB11FIP4 EIF2AK2 SLC29A3 DOP1B CRYGN FIGN IGFBP1 CHPT1 PLXNA4 RADX NALCN COL11A1 DRD1 CNOT12 C1orf54 LYG1 SMCHD1 FADS3
CCR9 UBR2 SIRT3 DEF8 NPPA GPR37L1 INSM2 RAD54L INSL3 PKDREJ FAM89A ECRG4 CBR4 TSSK2 SCNN1D ITGA10 SIM1 STX1B RNF6 SOCS5 CTSA OSBPL5 GRAMD2A DCAF10 ESM1
TPK1 RIDA ITGAL ATP9B BCL2L11 HERC3 OR2J2 MYO19 DUS2 ASIC5 FANCD2OS NKAIN1 LCN12 CLPSL1 STARD9 CFAP263 HELZ2 MYL6B SENP5 TUBB4A SPMIP3 PCDHB4 C4BPB RNF19B OR52B6
SYT5 ABCC10 FOXP4 SPMIP7 CCNL2 MAST1 RHOV FCHSD1 DNTTIP1 GSTA4 FLVCR1 TREML2 AMFR DSE TCHH RAX2 FOXN1 HOXD8 AP2B1 DOCK11 SLC7A4 CABP7 HSPA2 OR52N5 OCA2
TPSG1 SLC25A20 SCGB1D2 SLITRK3 PRRT3 NOL4L BEND3 TM6SF1 RAP2C APAF1 WRNIP1 TCTN3 SLC12A8 TBX1 CLPS TNN IRAK2 SLCO1A2 CDCP2 KIF3C GABRD PKP2 STRADA LPCAT4 HACL1
MOB3C ANKAR RNF38 FAT4 SH2D1B TSPAN14 UPK1A ZNF286A KLHL18 RTL8C CCNDBP1 PCDHGA4 PPBP CCDC92 RHBDD3 PATL1 TRIM39 HOXC8 TCF25 KATNIP GPRC5A FRYL LZTS3 ACYP1 UNC5B
CUL7 ASCC1 SLC2A4 SCAF8 ALDH18A1 TAPBPL PRKAA2 FATE1 RHPN2 LRRC8A TGM5 ILDR2 MATCAP1 GDF2 BAG1 PTDSS2 KLC4 KCNJ5 ARHGEF16 SPATA25 OR51M1 COX19 SH3GLB2 MEGF10 CHST4
KLK9 TAS1R1 THNSL2 ANXA8L1 FDFT1 AIG1 EBLN1 PSMD5 GFY TMEM52B TRIP10 CATSPERE LPCAT3 ZDHHC19 SSX1 MMP26 PJA1 CDR2L EDN2 GRK5 HMCES LMAN1L ASAH2 ZNF256 UGT2A1
CD59 CILK1 NBR1 P2RY1 FBXL2 PAWR GARIN1B DMP1 MFSD2B ANP32B ARSL PTPN1 RAB3IL1 KCNK7 DCHS1 GRIA3 ZFPM2 SLC9A4 AARD WASHC2C AP4E1 ODAD2 ABCG2 SP5 GDF1
MYO7A CAVIN1 CCDC125 DIS3L RAB40A CAPN14 RIGI SLC25A32 CNTF BRSK2 PF4 ANTXR1 AGBL2 MED12L SEMA7A DGKD TRIM17 LPIN3 HGSNAT TEX13B CLDN23 SLC25A18 DCLK3 IQSEC1 UGT1A7
ETFA MAN2A2 TRPM4 GGT6 TM7SF3 CLIC2 ROCK1 RAB9A AOAH TMEM239 SNAP47 PPP2R5B TRPV6 SORBS3 VSTM2B DCUN1D4 REXO2 ZNF648 NLRP13 ZNF594 RFPL3 AP2A1 MLF2 APLN RTN4RL1
C5AR1 TNFSF12 OVOL2 EEA1 SS18L1 GPR78 CBY2 HK3 LAX1 OAS2 SNED1 MRNIP TMEM273 LZTFL1 TRIM34 TNFSF14 ANXA6 BBLN CRBN KRTAP4-8 TPGS1 BCL2L12 PRICKLE3 GABRA1 ARHGEF25
GRID1 CHGB TMEM54 HIF1A NECTIN1 MYB CUEDC1 TCF20 RNASEL KCTD5 ARMC6 C12orf71 ELF2 XKR6 TMEM67 SP1 TXNDC5 FAM222B SSC4D PFKL CRAMP1 ATP6V0A1 MYG1 THAP7 PIP4K2B
AMIGO2 CACNA1B TRPC3 CD14 DYDC1 PPIG SHISA7 LMO2 DTD2 ANKRD53 BLVRB LOXL4 TMED4 PSAPL1 GASK1B REP15 SUMF1 EIF4EBP3 BAX NAP1L5 PITPNB HTR3A ARRB1 SIPA1L1 SHMT2
SMCO2 SPATA46 SEC31A USH1G RNF26 TSPAN15 THAP8 IL21 MBOAT4 ZNF18 PRSS3 OMP SLC27A2 PPP1R12B SCN10A KIAA0513 INAVA CABP1 TANK GLI3 PPCDC DCAF15 EML2 PRICKLE4 ISM2
R3HCC1 ZNF8 RASGEF1A GIMAP2 KIAA1671 PDGFRA HINT2 USHBP1 SPATA33 LAT2 MSRB2 USP43 STEAP4 SEPHS1 PHF11 PNPLA5 PEDS1 CCDC80 NECAP2 OBSL1 TRANK1 BOLA1 SLC26A1 NRG1 OR2T5
OR4M1 CLDN12 PHKG2 DEPTOR KLHDC7A CELA1 SPOCD1 DRICH1 CNTLN PROSER2 CLDN18 FARP2 TRAT1 CDNF YPEL1 SFR1 SP3 C2CD4A CAB39L OR56B4 AP4B1 ZSCAN16 ACTRT2 CAPN15 LATS2
CDK10 ATP2B4 FOSB ALPP IGIP HTR4 FOXO1 ADAT1 TPST1 KCNMB2 LRSAM1 SAP30 KXD1 C20orf141 DAPK2 ARMCX6 AP3M1 MRAP2 ZHX2 RAP2B SIGLEC8 GDF15 ZNF451 SEC61A2 HEPACAM2
CTDSPL DNAJC19 LRRC17 RCSD1 GTPBP8 ZNF239 MTA3 SMARCD1 SPRED2 EIF5AL1 ATPSCKMT CXCL12 DENND11 BAG2 HSPB9 H4C3 FOXK2 PGM1 HIVEP1 CCDC14 DNAJB12 OR56A1 UFSP1 ANKRD13B GGA2
CFAP77 ANAPC7 SELENOH B3GAT1 SELENOP FCN3 DTX2 DENND2A SV2A CSNK1G1 KRTAP5-9 FNDC8 UBTD2 IGF2BP1 SLC2A5 MCUR1 DLG3 FZD3 UBL4B SYT16 SGPL1 CARD14 TNRC6B FREM2 SLC5A3
COL13A1 CAPZA1 HDGFL3 CCNYL1 PSRC1 IGSF23 STK38L LIPT1 PHF6 SMG9 SERPINB9 CIART MRTFB EIF4EBP1 SRSF9 NGRN LTBP2 CARD11 EGR2 PLTP SLC25A19 PTGR1 ACHE SPACA4 SPTLC2
EIF2D SNX3 MTERF4 TRAFD1 ZNF22 ERVFRD-1 MYBPH TNRC6A IGFLR1 ZNF74 ZNF687 OR9Q2 MVB12A FASTKD5 DDX50 PPIL6 CFC1 BTBD6 N4BP2 RAB23 CORIN SIGLEC1 ANGEL2 NTS STOX1
LDAF1 ZEB2 OR9A2 OR10C1 PSKH1 MYBPC1 PHLDA2 BOLL ANAPC13 SLFN12L PCNP CCND3 JADE1 ATP6V0E2 ZFYVE19 MAP1LC3A PBLD TEX9 ASAP3 APRT LARGE2 UBXN4 EIPR1 AWAT2 PIP4P2
CNTN5 KLF13 TREX2 TRIP12 ANKS6 PRR23C TMEM31 COX18 ST8SIA4 CCM2 COL18A1 ERCC1 YOD1 VPS37C SLC32A1 RALGAPA1 OR10G2 ZDHHC15 CIBAR2 WDR53 BEST2 MYO1G VCPIP1 HECA PSG9
GAPVD1 TMEM178B IGSF3 ESYT1 MSMP GMEB2 CARS2 ZNF488 RDH12 NECAB3 IL17RB TIAL1 P2RY6 ULK3 RFX1 UBR3 KCNT1 HOXC4 NONO TLR3 TCEA1 LSS CLCN5 RAPSN FAM174B
TCHP ARMCX2 WHRN SAP30L DOLK TRH KLHL14 ADGRF3 LRIG3 LHFPL5 CD22 S100A2 RHBDF1 IRF5 NICOL1 ZDHHC18 ZNF7 IQSEC2 BCL2L13 ZNF705G MFAP5 ZFP91 ELOVL1 FAM110D STK11
CYB5B B3GALNT2 TAGAP DERL1 HBS1L PLEKHO2 OR4K2 LRIF1 ZFX HECTD3 KRTDAP DCUN1D5 GPR152 KIF3A CCDC106 HRG LIFR DDIT4 ARMH1 GALNT1 VSIR TNFSF4 MTG1 CEP295NL ETFB
ATP1A2 PIP4P1 ALDH3A2 GPRIN2 ZNF460 SPART NANP SORT1 RGS3 CDH23 CCL16 CCDC183 OR51D1 SREBF1 ARL6IP6 POSTN MASP2 BNIPL CFHR5 SQLE HSD17B12 SLC35F1 NTF4 FAM110C ANKRD35
MAPKBP1 CCDC78 ARHGDIG SLC6A6 TBX19 SLCO2B1 SPHK2 FOXD2 PMAIP1 TECR LTAP1 UTP14C SLC16A3 RABL2A TMEFF1 CDH15 RNF223 HSD11B2 SIPA1L2 DHODH SCIMP DYNLT1 SEC14L1 LCN10 CLEC1A
HEATR6 MAPK1 GNAI3 FH ASXL3 TTC13 MLH3 ADCY3 HAPLN3 GOLGA1 AGPAT1 DCPS OLIG3 LDB1 PPP1R18 CELF5 DMPK SLC20A1 RETREG3 CTRL DMXL2 PHF20L1 TSPAN11 LRRTM4 LYRM1
C14orf93 PPP1R35 ARL1 ITCH RGL3 RAMP3 HPF1 JPH2 TGFB1I1 ZBTB37 CD164 SLC24A4 HEXIM2 SYNGAP1 GTPBP2 CDCA7 LAPTM4A CARHSP1 XKR8 GPC3 CREBZF RELT RNPEP MMACHC ARL4D
FCMR SLC35E1 PLP1 ACTL9 GTPBP10 KLF1 SNX14 BNC1 FABP1 SFTPD CHKA

Gene list: P2URK562
Chronic Myeloid Leukemia, BCR-ABL1+ cell line (Cancer Dependency Map)
Link: https://depmap.org/portal/cell_line/ACH-002061
